Organism: Rattus norvegicus
Source: Alliance of Genome Resources disease annotations
Evidence codes: IEA electronic annotation

Associated genes (1):
- Donson (DNA replication fork stabilization factor DONSON): implicated via orthology, IEA based on DONSON (Hsa)

Disease: microcephaly-micromelia syndrome
A syndrome that is characterized by intrauterine growth retardation (IUGR), marked microcephaly, craniosynostosis, and severe malformation of the limbs, especially the arms and that has material basis in homozygous mutation in the DONSON gene on chromosome 21q22. Biallelic mutation in the DONSON gene can also cause microcephaly, short stature, and limb abnormalities, a less severe disorder.
Identifier: DOID:0081432
Parent terms: is a microcephaly; is a syndrome; is a osteochondrodysplasia
